Organism: Homo sapiens
Source: MSigDB 2026.2.Hs, Human Phenotype Ontology

Members (35):
- ADAMTS2 (ADAM metallopeptidase with thrombospondin type 1 motif 2)
- ALDH18A1 (aldehyde dehydrogenase 18 family member A1)
- B3GALT6 (beta-1,3-galactosyltransferase 6)
- CHD1 (chromodomain helicase DNA binding protein 1)
- COL1A1 (collagen type I alpha 1 chain)
- COL1A2 (collagen type I alpha 2 chain)
- COL3A1 (collagen type III alpha 1 chain)
- COL5A1 (collagen type V alpha 1 chain)
- CTC1 (CST telomere replication complex component 1)
- EFEMP1 (EGF-like fibulin extracellular matrix protein 1)
- EFEMP2 (EGF-like fibulin extracellular matrix protein 2)
- ELN (elastin)
- EMILIN1 (elastin microfibril interfacer 1)
- FBLN5 (fibulin 5)
- FILIP1 (filamin A interacting protein 1)
- FOCAD (focadhesin)
- IARS1 (isoleucyl-tRNA synthetase 1)
- LMNA (lamin A/C)
- MSL2 (MSL complex subunit 2)
- PDGFRB (platelet derived growth factor receptor beta)
- POLR3A (RNA polymerase III subunit A)
- PPP1CB (protein phosphatase 1 catalytic subunit beta)
- PRDM5 (PR/SET domain 5)
- PRKAR1A (protein kinase cAMP-dependent type I regulatory subunit alpha)
- PYCR1 (pyrroline-5-carboxylate reductase 1)
- SLC25A24 (solute carrier family 25 member 24)
- SMAD2 (SMAD family member 2)
- SMAD3 (SMAD family member 3)
- SOX18 (SRY-box transcription factor 18)
- SUPT7L (SPT7 like, STAGA complex subunit gamma)
- TGFBR1 (transforming growth factor beta receptor 1)
- TGFBR2 (transforming growth factor beta receptor 2)
- TWIST2 (twist family bHLH transcription factor 2)
- ZMPSTE24 (zinc metallopeptidase STE24)
- ZNF469 (zinc finger protein 469)

Gene set: HP_DERMAL_TRANSLUCENCY
Dermal translucency. An abnormally increased ability of the skin to permit light to pass through (translucency) such that subcutaneous structures such as veins display an increased degree of visibility. [https://orcid.org/0000-0002-0736-9199]
Exact source: HP:0010648
